Organism: Homo sapiens
Source: Harmonizome dataset GO Biological Process Annotations 2025
Set type: biological process
Association: gene-biological process associations from curated gene annotations
Measurement: association by literature curation

Genes (28):
RAB33B, AURKB, SMC5, PPP2R2D, NCAPH, CDC6, NCAPD2, ZNF207, NUMA1, PUM1, KIF2B, SMC4, RAD18, IHO1, BUB1, NCAPD3, LOC100533997, NCAPH2, CSNK2A2, PPP2R2A, NCAPG, SMC6, PUM2, C9orf78, HORMAD1,
KIF2C, NCAPG2, RMI2

Gene list: regulation of chromosome segregation
Any process that modulates the frequency, rate or extent of chromosome segregation, the process in which genetic material, in the form of chromosomes, is organized and then physically separated and apportioned to two or more sets. (Gene Ontology, GO_0051983)
Link: http://amigo.geneontology.org/amigo/term/GO:0051983
